# GO0001106 rna polymerase ii transcription corepressor activity

Organism: Homo sapiens
Source: miEAA, miRWalk GO mature

microRNAs (47):
hsa-miR-137-3p, hsa-miR-155-5p, hsa-miR-149-5p, hsa-miR-657, hsa-miR-1-3p, hsa-miR-421, hsa-miR-455-3p, hsa-miR-26a-5p, hsa-miR-16-5p, hsa-let-7a-5p, hsa-miR-221-3p, hsa-miR-191-5p, hsa-miR-30c-5p, hsa-miR-671-5p, hsa-miR-93-3p, hsa-miR-93-5p, hsa-miR-26b-5p, hsa-miR-19b-3p, hsa-miR-940, hsa-miR-92a-3p, hsa-miR-222-3p, hsa-miR-124-3p, hsa-miR-10b-5p, hsa-miR-320b, hsa-miR-24-3p,
hsa-miR-21-5p, hsa-miR-454-3p, hsa-miR-34a-5p, hsa-miR-548d-5p, hsa-miR-598-3p, hsa-miR-30a-5p, hsa-miR-877-3p, hsa-miR-328-3p, hsa-miR-1226-3p, hsa-miR-192-5p, hsa-miR-375-3p, hsa-miR-652-3p, hsa-miR-130b-3p, hsa-miR-18a-5p, hsa-miR-423-3p, hsa-miR-92b-3p, hsa-miR-769-5p, hsa-miR-449b-5p, hsa-miR-335-5p, hsa-miR-615-3p, hsa-miR-98-5p, hsa-miR-449a
